# PMC8455365-mmc2.xlsx-Comparison-B1 DOWN

Organism: Homo sapiens
Source: Enrichr library Rummagene signatures
Set type: gene sets mined from supplementary tables of open-access papers
Resource: https://rummagene.com/

Labelled down (121):
DPP10, NID2, P3H3, PDE6B, CLGN, QPCTL, EEF1AKMT3, NKD1, FOXO6, OR51E1, CCN2, RGS14, MYH4, ZBTB49, DACT2, PPIL6, HENMT1, STOX2, ZNF679, AQP3, PDE4A, OTUD1, TIGD3, MYRIP, DEPP1,
YBX2, RNF144B, PLXND1, WFDC2, THOC3, SCG3, SLC39A8, TIMP3, RAD54B, COL4A1, ZNF486, DDX43, SLC25A30, HLA-DRB4, NTRK2, RHBDL1, ECM1, TFB2M, SLC28A2, MT2A, TMEM63B, SORD, PHACTR1, ARL4D, ITLN1,
HLA-DRB3, THBS2, PROCA1, C2CD4A, MT3, PIGZ, NT5DC2, HLA-DRB5, ZNF880, RAD51C, GALNT18, SDC2, TBX19, GTPBP2, PITX1, CRTC2, MIF, ITGB2, CD200, GRIA4, PLEKHG4, KTI12, ZBTB10, RNFT2, WASH6P,
CD83, PXYLP1, ALKAL2, ZNF506, KIF18B, FGD5, WASHC1, ILDR2, SV2A, ABCA3, WASH2P, RAB38, INPP5E, ZNF735, CPXM2, FAM241B, AOX1, MICB, PARD6G, PTP4A3, WASH4P, PIM1, QPCT, PDGFB, GPX3,
NEFH, RND1, NT5M, RETNLB, CCN1, ABCA2, FBXO27, TCF7L1, WASH3P, DRAM1, COL9A3, ZNF722, TSPAN33, ITLN2, HLF, PDCL, MT1X, NELL2, CD9, HLA-DRB1, MICA

Study: PMC8455365
